translation elongation factor binding
Candida albicans SC5314, Gene Ontology annotations

Binding to a translation elongation factor, any polypeptide factor involved in the peptide elongation in ribosome-mediated translation.

Identifier: GO:0061770
Parent terms: is a protein binding
Aspect: molecular function
Evidence codes: IBA biological aspect of ancestor

Genes annotated directly (1):
- ZPR1 (zinc finger-containing protein): enables, IBA
